Disease: immunodeficiency 128
Species: Homo sapiens
Database: Rat Genome Database disease ontology annotations
Description: A T cell, B cell, and NK cell deficiency that is characterized by the onset of recurrent bacterial and viral infections in the first year of life and that has material basis in homozygous mutation in the COPG1 gene on chromosome 3q21.
Identifier: DOID:0061093
Synonyms: IMD128
Parent terms: is a autosomal recessive disease; is a T cell, B cell, and NK cell deficiency
Evidence codes: IAGP association of genotype and phenotype

Genes annotated directly (1):
- COPG1 (coat protein complex I subunit gamma 1): IAGP from ClinVar; IAGP from OMIM
